# CL-5546

Organism: Homo sapiens
Source: Probes & Drugs

Targets (6):
- ALDH1A1 (aldehyde dehydrogenase 1 family member A1): biochemical pActivity 5.05
- APOBEC3G (apolipoprotein B mRNA editing enzyme catalytic subunit 3G): biochemical pActivity 4.34
- FFP: biochemical pActivity 4.8
- GAA (alpha glucosidase): biochemical pActivity 4.95
- HPGD (15-hydroxyprostaglandin dehydrogenase): biochemical pActivity 4.8
- MAPT (microtubule associated protein tau): biochemical pActivity 4.35
